Transcription factor: VAX2 (ventral anterior homeobox 2)
Species: Homo sapiens
Database: ChEA3 tissue library, pancreas
Content: genes co-expressed with the factor in samples of this tissue

Co-expressed genes (300):
SNX25P1, ULK4P3, ULK4P2, PNMA6B, RP11-390G14.1, RP11-114F3.5, TRIM60P14, NT5CP1, PCGF6, RP11-974F13.1, DFFBP1, CHRM4, RPL22P19, BP-2171C21.6, RP4-631H13.4, HNRNPA1P19, RP11-467H10.1, RP11-477G18.2, RP13-638C3.6, RP11-449I17.9, RP11-344N17.9, AC009518.2, SPANXD, RP4-799G3.2, NUTF2P4,
RPL23AP63, HMGB1P32, CTC-281M20.3, ARL2BPP10, AC009518.3, SHLD2P3, RP4-562J12.1, RP11-515C16.1, XXBAC-B476C20.10, SLC9B1P2, OR2U1P, LRRC72, AC010150.1, FRG2HP, POTEB2, SLC9B1P4, RP11-126M14.1, RP11-39E3.5, MTND5P7, MTND4P7, MGAT4D, RP11-758G22.2, RP11-670E13.3, HMGB3P11, FRG1KP,
RP11-9M16.3, AP000350.6, RP11-488L18.6, CTBP2P2, METTL21C, RP11-378J18.6, ERICH6B, CRYGC, OR1K1, PIGX, NPM1P17, SCGB2A2, RP11-4M23.4, RP11-483E23.3, RP11-795F19.5, SPANXN5, POU5F1P5, RP11-63A23.2, GAPDHP42, MGAT4EP, NDUFAF4P1, FAM209A, UBA52P5, ZNF101P1, NLRP13,
YTHDF2P1, SETP10, IL3, OGFOD1P1, RP11-72K17.2, PLGLA, ACTBP8, ANGPTL5, SPANXN1, UBBP2, OR51B2, ATP2B3, RP11-391J13.1, AP000925.2, RP11-366M4.15, KRT18P24, SUB1P2, HNRNPA1P11, CCT7P2, CTD-2372A4.1, RP11-236P24.1, FRG2DP, RP11-423E7.1, RPL12P28, RP13-213K19.1,
RPL12P43, RP11-167N24.3, HTR2C, RP11-235P11.1, HNRNPA1P72, AC116050.1, GLYAT, RPL23AP46, SLC47A1P1, AC002985.3, ADAM5, TMEM247, LYG1, RPL35AP33, ATP5MKP1, RP3-354N19.3, GAPDHP60, AC008850.3, CROCCP4, INSM2, RP11-18B3.2, RP11-154P18.2, H4C1, NT5CP2, AC002310.13,
FDPSP3, KRT18P15, MTCO3P9, AC005730.2, PRAMEF19, C1DP2, OR51C4P, RP11-252P18.1, NDUFAF4P4, ELOCP22, RP11-55K22.2, AC016577.1, PMS2, RPL10P15, SEC14L1P1, RP11-114G11.3, MS4A5, BEND3P1, NEURL2, CTC-559E9.13, SF3A3, UCN, GCFC2, C11orf87, CALHM1,
PNMA6A, SGCZ, MTERF3, RFTN1P1, ZNF689, SNAP47, SLC6A3, RP11-848P1.7, DNAJA1P2, LSM12, SHC1P2, TRMT5, RP11-271C24.3, GVQW1, CTA-242H14.1, IL17D, RP11-271K11.1, TP53TG5, TXNP6, MIS18A, CHAD, ZPBP, HMGN1P10, UBA52P6, CTC-559E9.12,
PLD6, SUGT1P2, COX4I1P2, FOXO3B, CLDND2, CH17-270A2.2, PARL, DLX1, XX-FW81066F1.2, RBBP7, FRG1EP, AC009963.3, RPL7AP65, CEMP1, OXCT2, LRRC43, CETN4P, SPATA2, C17orf58, DUXAP8, OLA1, RNF103-CHMP3, RP11-548K12.1, MRPL19, POTEA,
BMS1P16, PRPF31, ERICH6, TSEN34, MTFR2, TFB2M, RP11-114H24.2, C12orf71, LAMTOR3P2, AC006033.22, DPY19L2P3, RP3-337H4.6, ECD, ZNF287, CDCA7, RP5-1052I5.2, RPL21P10, POM121B, CDRT15P14, WDSUB1, AC006153.3, HCG27, GET3, NIPSNAP3B, RP11-844G16.1,
PRPS2, NAA15, CCT4, RP11-613M10.8, GCAT, RFESD, GMPS, NIPSNAP2, LRTM1, HOXB8, PPIEL, BLZF2P, ALX4, ZNF230, HPDL, RNPS1, AL355480.3, OXCT2P1, MRM2, NDUFA10, PMS2P1, ACOT9, ZNF222, NUF2, CENPA,
AC016894.1, ASMT, IQCF1, ECT2, CTC-444N24.9, GAPDHS, SMS, NPM1, RP4-559A3.7, SLC25A17, GPR42, CENPI, RP11-89K11.1, DEFB124, VIM, C20orf144, ERCC6L, ASB14, WDR76, ANP32E, PIM2, RFC5, HNRNPA1P10, RP11-178C3.8, INHCAP,
CHEK2, SLC7A4, ETNPPL, RP11-216N14.7, TEX30, RP11-421N8.1, MSH2, SNRPGP4, WDR43, TTPA, TBCCD1, MTND6P25, SHCBP1, RP11-486G15.1, NDC1, CCNE2, BEST4, LRRC10, KRABD4, EXO5, SNAPC2, NDC80, AC006011.4, CCR9, GABRD
